mitotic G2 DNA damage checkpoint signaling
Macaca mulatta, Gene Ontology annotations

A mitotic cell cycle checkpoint that detects and negatively regulates progression through the G2/M transition of the cell cycle in response to DNA damage.

Identifier: GO:0007095
Synonyms: G2/M transition DNA damage checkpoint; mitotic cell cycle G2/M transition DNA damage checkpoint; mitotic G2 DNA damage checkpoint; signal transduction involved in G2 DNA damage checkpoint; signal transduction involved in G2/M transition DNA damage checkpoint; signal transduction involved in mitotic G2 DNA damage checkpoint
Parent terms: is a mitotic DNA damage checkpoint signaling; is a mitotic G2/M transition checkpoint
Aspect: biological process
Evidence codes: IBA biological aspect of ancestor; IEA electronic annotation

Genes annotated directly (1):
- NBN (nibrin): involved in, IEA; IBA

Genes annotated directly: involved in, IEA (22):
NOP53, CDC14B, BABAM2, CDK5RAP3, ABRAXAS1, TAOK1, BRSK1, BLM, RINT1, MBTPS1, DONSON, BRCC3, UIMC1, FZR1, TAOK2, ATM, BRCA1, TAOK3, PLK1, CDKN1A, FOXN3, RPP21

Genes annotated directly: involved in, IBA; IEA (4):
BABAM1 CLSPN DTL MRNIP

Genes annotated directly: involved in, IBA (5):
CDK1, IER3, MRE11, TICRR, TOPBP1
